GO term: zymogen activation
Species: Gallus gallus
Database: Gene Ontology annotations
Description: The proteolytic processing of an inactive enzyme to an active form.
Identifier: GO:0031638
Synonyms: zymogen activation by proteolytic cleavage
Parent terms: is a protein processing
Child terms with annotated genes: plasminogen activation (6)
Aspect: biological process
Evidence codes: IBA biological aspect of ancestor; IEA electronic annotation; ISS sequence or structural similarity

Genes annotated directly (9):
- A0A8V0Z537: involved in, IBA
- C1R (complement C1r): involved in, IBA
- CTSH (cathepsin H): involved in, IBA; IEA
- CTSL2 (cathepsin L2): involved in, ISS
- F12 (coagulation factor XII): involved in, IBA
- F9 (coagulation factor IX): involved in, IBA; IEA; ISS
- FURIN (furin, paired basic amino acid cleaving enzyme): involved in, IEA
- MASP1 (mannan binding lectin serine peptidase 1): involved in, IEA
- OMA1 (OMA1 zinc metallopeptidase): involved in, IEA

Further genes annotated to more specific terms (6):
FGB FGG KLKB1 PLAT PLAU TMPRSS9
